Organism: Drosophila melanogaster
Source: Alliance of Genome Resources disease annotations
Evidence codes: IEA electronic annotation

Associated genes (1):
- TER94 (Transitional endoplasmic reticulum 94): implicated via orthology, IEA based on CDC48 (Sce), VCP (Hsa)

Disease: Charcot-Marie-Tooth disease type 2Y
A Charcot-Marie-Tooth disease type 2 that has material basis in heterozygous mutation in the VCP gene on chromosome 9p13.
Identifier: DOID:0110168
Synonyms: autosomal dominant axonal Charcot-Marie-Tooth type 2Y; autosomal dominant Charcot-Marie-Tooth disease type 2 due to VCP mutation; CHARCOT-MARIE-TOOTH DISEASE, AXONAL, AUTOSOMAL DOMINANT, TYPE 2Y; Charcot-Marie-Tooth Disease, Axonal, Type 2Y; Charcot-Marie-Tooth neuropathy type 2Y; CMT2 due to VCP mutation
Parent terms: is a Charcot-Marie-Tooth disease type 2; is a autosomal dominant disease
